diabetic neuropathy
Rattus norvegicus, Rat Genome Database disease ontology annotations

Peripheral, autonomic, and cranial nerve disorders that are associated with DIABETES MELLITUS. These conditions usually result from diabetic microvascular injury involving small blood vessels that supply nerves (VASA NERVORUM). Relatively common conditions which may be associated with diabetic neuropathy include third nerve palsy (see OCULOMOTOR NERVE DISEASES); MONONEUROPATHY; mononeuropathy multiplex; diabetic amyotrophy; a painful POLYNEUROPATHY; autonomic neuropathy; and thoracoabdominal neuropathy. (From Adams et al., Principles of Neurology, 6th ed, p1325)

Identifier: DOID:9743
Synonyms: asymmetric diabetic proximal motor neuropathy; diabetic amyotrophies; Diabetic Amyotrophy; diabetic asymmetric polyneuropathies; Diabetic Asymmetric Polyneuropathy; diabetic mononeuropathies
Parent terms: is a peripheral nervous system disease; is a neuropathy; is a Diabetes Complications
Child terms with annotated genes: diabetic autonomic neuropathy (1); diabetic polyneuropathy (1); Diabetic Foot (19)
Evidence codes: IDA direct assay; IEP expression pattern; IMP mutant phenotype; ISO sequence orthology

Genes annotated directly (67):
- Cd63 (Cd63 molecule): ISO PMID:10547212
- Ntrk2 (neurotrophic receptor tyrosine kinase 2): treatment, IEP PMID:31601968
- Fto (FTO, alpha-ketoglutarate dependent dioxygenase): susceptibility, ISO PMID:29154870
- Ntf3 (neurotrophin 3): ISO from CTD PMID:11779407
- Epo (erythropoietin): ISO PMID:14718663
- Ager (advanced glycosylation end product-specific receptor): treatment, ISO PMID:22171162
- Hgf (hepatocyte growth factor): ISO PMID:15734864; ISO from CTD PMID:26000320
- Insr (insulin receptor): IDA PMID:18331706; ISO from CTD PMID:18331706
- Becn1 (beclin 1): treatment, IEP PMID:25824552
- Cat (catalase): ISO from CTD PMID:10780678
- Ifng (interferon gamma): ISO PMID:19608431
- Bdkrb1 (bradykinin receptor B1): IMP PMID:20587056
- Parp1 (poly (ADP-ribose) polymerase 1): ISO PMID:17976390; ISO PMID:21978940
- Sgk1 (serum/glucocorticoid regulated kinase 1): ISO from CTD PMID:16696316
- Hhip (Hedgehog-interacting protein): IEP PMID:19515211
- Lrrk2 (leucine-rich repeat kinase 2): IEP PMID:24810053
- Mir497 (microRNA 497): ISO from CTD PMID:35478295
- Sigmar1 (sigma non-opioid intracellular receptor 1): treatment, IEP PMID:36373991
- Ggt1 (gamma-glutamyltransferase 1): ISO PMID:11311965
- Mbp (myelin basic protein): IEP PMID:23735240
- Cav1 (caveolin 1): ISO PMID:19675140
- Alox15 (arachidonate 15-lipoxygenase): ISO PMID:20724598
- Vcam1 (vascular cell adhesion molecule 1): ISO PMID:19414982
- Tlr4 (toll-like receptor 4): IDA PMID:22910613; ISO from CTD PMID:14693986 | susceptibility, ISO PMID:14693986
- Mme (membrane metallo-endopeptidase): ISO from CTD PMID:20148083
- Mpz (myelin protein zero): treatment, IEP PMID:22158827
- Trpv1 (transient receptor potential cation channel, subfamily V, member 1): IEP PMID:15513920
- Chrm2 (cholinergic receptor, muscarinic 2): ISO from CTD PMID:20624991
- Mir499a (microRNA 499a): disease progression, ISO PMID:29108839
- Ccl5 (C-C motif chemokine ligand 5): ISO PMID:19276232
- Tgfb1 (transforming growth factor, beta 1): IEP PMID:18406405; ISO from CTD PMID:16696316
- Retn (resistin): ISO PMID:17919381
- Vegfa (vascular endothelial growth factor A): treatment, ISO PMID:26201024
- Ntrk1 (neurotrophic receptor tyrosine kinase 1): IEP PMID:12469361
- Mmp9 (matrix metallopeptidase 9): ISO from CTD PMID:20213226
- Ucp2 (uncoupling protein 2): susceptibility, ISO PMID:16373902
- Srebf1 (sterol regulatory element binding transcription factor 1): IEP PMID:19423844
- Tgfb2 (transforming growth factor, beta 2): IEP PMID:18406405
- F7 (coagulation factor VII): ISO PMID:10468085
- Usp15 (ubiquitin specific peptidase 15): ISO from CTD PMID:35478295
- Ngfr (nerve growth factor receptor): IEP PMID:12469361
- Ucp3 (uncoupling protein 3): susceptibility, ISO PMID:16373902
- Akr1b1 (aldo-keto reductase family 1 member B1): IDA PMID:16900242 | susceptibility, ISO PMID:9489533
- Mapk14 (mitogen activated protein kinase 14): IDA PMID:18579738
- Adra2b (adrenoceptor alpha 2B): ISO PMID:17516297
- Nos2 (nitric oxide synthase 2): ISO PMID:18802679
- Plat (plasminogen activator, tissue type): ISO PMID:17636064
- Igf1 (insulin-like growth factor 1): IMP PMID:19264110; ISO PMID:17194636 | treatment, ISO PMID:18545223
- Ngf (nerve growth factor): IEP PMID:12469361
- Casp3 (caspase 3): IEP PMID:19555701; ISO from CTD PMID:12502508
- Lepr (leptin receptor): ISO from CTD PMID:24263156
- Mmp2 (matrix metallopeptidase 2): ISO from CTD PMID:20213226
- Tgfb3 (transforming growth factor, beta 3): IEP PMID:18406405
- Ptgs2 (prostaglandin-endoperoxide synthase 2): IEP PMID:21951301; IMP PMID:17720896
- Grm5 (glutamate metabotropic receptor 5): ISO from CTD PMID:19840219
- Fgf2 (fibroblast growth factor 2): ISO PMID:16644707
- Tnf (tumor necrosis factor): treatment, IEP PMID:23280817
- Ghrl (ghrelin and obestatin prepropeptide): ISO PMID:19733151
- Bdnf (brain-derived neurotrophic factor): IMP PMID:20557422 | treatment, IEP PMID:31601968
- Il1b (interleukin 1 beta): treatment, IEP PMID:23280817
- Aldh2 (aldehyde dehydrogenase 2 family member): ISO PMID:15318096
- Cnr1 (cannabinoid receptor 1): IDA PMID:18810243
- Pgf (placental growth factor): ISO PMID:21056561
- Sord (sorbitol dehydrogenase): resistance, IDA PMID:15755558
- Nrg1 (neuregulin 1): treatment, IEP PMID:24288572
- Trpa1 (transient receptor potential cation channel, subfamily A, member 1): IMP PMID:22133672
- Bad (BCL2-associated agonist of cell death): treatment, IDA PMID:24288572

Further genes annotated to more specific terms (14):
Hspa1b, Itgam, Hif1a, Ptx3, Notch1, Hspa1a, H19, Gja1, Mir210, Mbl2, Il15, Crp, Adipoq, Mir17
